# phospholipases

Organism: Homo sapiens
Source: Harmonizome dataset HumanCyc Pathways
Set type: pathway
Association: protein-pathway associations from curated pathways
Measurement: association by literature curation

Genes (37):
- PLCH2 (phospholipase C eta 2)
- PLCB2 (phospholipase C beta 2)
- PLA2G4F (phospholipase A2 group IVF)
- PLA2G2F (phospholipase A2 group IIF)
- PLA2G4E (phospholipase A2 group IVE)
- PLCB1 (phospholipase C beta 1)
- PLA2G1B (phospholipase A2 group IB)
- PLA2G2D (phospholipase A2 group IID)
- PLA2G4A (phospholipase A2 group IVA)
- PLD2 (phospholipase D2)
- PLCH1 (phospholipase C eta 1)
- PLA2G2A (phospholipase A2 group IIA)
- PLA2G3 (phospholipase A2 group III)
- PNPLA8 (patatin like domain 8, phospholipase A2)
- PLCG1 (phospholipase C gamma 1)
- PLB1 (phospholipase B1)
- PLD4 (phospholipase D family member 4)
- PLD6 (phospholipase D family member 6)
- PLA2G12A (phospholipase A2 group XIIA)
- PLCB3 (phospholipase C beta 3)
- PLA2G5 (phospholipase A2 group V)
- PLA2G2E (phospholipase A2 group IIE)
- PLCD3 (phospholipase C delta 3)
- PLA2G4D (phospholipase A2 group IVD)
- PLD1 (phospholipase D1)
- PLA2G6 (phospholipase A2 group VI)
- PLCD4 (phospholipase C delta 4)
- PLCB4 (phospholipase C beta 4)
- PLA2G4C (phospholipase A2 group IVC)
- PLCD1 (phospholipase C delta 1)
- OC90 (otoconin 90)
- PLA2G10 (phospholipase A2 group X)
- PLAAT3 (phospholipase A and acyltransferase 3)
- PLCE1 (phospholipase C epsilon 1)
- PLD3 (phospholipase D family member 3)
- PLCZ1 (phospholipase C zeta 1)
- PLCG2 (phospholipase C gamma 2)

Link: http://humancyc.org/HUMAN/NEW-IMAGE?type=PATHWAY&object=LIPASYN-PWY
